SNORA17A (Homo sapiens): relations recorded in curated interaction databases

SNORA17A interacts with MOV10 (BioGRID) [PMID 22658674]; SHMT2 (BioGRID) [PMID 22658674].